Organism: Homo sapiens
Source: Enrichr library Orphanet Augmented 2021
Set type: genes associated with a disease
Resource: http://www.orphadata.org/

Genes (101):
- TMEM219 (transmembrane protein 219)
- MYDGF (myeloid derived growth factor)
- OST4 (oligosaccharyltransferase complex subunit 4, non-catalytic)
- FAU (FAU ubiquitin like and ribosomal protein S30 fusion)
- MRPL54 (mitochondrial ribosomal protein L54)
- LAMTOR4 (late endosomal/lysosomal adaptor, MAPK and MTOR activator 4)
- SERF2 (small EDRK-rich factor 2)
- RABAC1 (Rab acceptor 1)
- SEC61B (SEC61 translocon subunit beta)
- SSR4 (signal sequence receptor subunit 4)
- UBL5 (ubiquitin like 5)
- SDF2L1 (stromal cell derived factor 2 like 1)
- TMEM179B (transmembrane protein 179B)
- TMEM258 (transmembrane protein 258)
- BCAP31 (B cell receptor associated protein 31)
- RPL36 (ribosomal protein L36)
- RPS14 (ribosomal protein S14)
- LMAN2 (lectin, mannose binding 2)
- UQCR11 (ubiquinol-cytochrome c reductase, complex III subunit XI)
- UXT (ubiquitously expressed prefoldin like chaperone)
- COX4I1 (cytochrome c oxidase subunit 4I1)
- METTL26 (methyltransferase like 26)
- COPE (coat protein complex I subunit epsilon)
- SLC10A3 (solute carrier family 10 member 3)
- ERGIC3 (ERGIC and golgi 3)
- PSMB3 (proteasome 20S subunit beta 3)
- CIB1 (calcium and integrin binding 1)
- PHPT1 (phosphohistidine phosphatase 1)
- GFUS (GDP-L-fucose synthase)
- RPL18A (ribosomal protein L18a)
- MRPL53 (mitochondrial ribosomal protein L53)
- DDT (D-dopachrome tautomerase)
- TMED9 (transmembrane p24 trafficking protein 9)
- APRT (adenine phosphoribosyltransferase)
- SNRPD2 (small nuclear ribonucleoprotein D2 polypeptide)
- SSNA1 (SS nuclear autoantigen 1)
- NAA10 (N-alpha-acetyltransferase 10, NatA catalytic subunit)
- TMEM256 (transmembrane protein 256)
- ITPA (inosine triphosphatase)
- ATRAID (all-trans retinoic acid induced differentiation factor)
- PPP1CA (protein phosphatase 1 catalytic subunit alpha)
- MIEN1 (migration and invasion enhancer 1)
- ROMO1 (reactive oxygen species modulator 1)
- RPLP1 (ribosomal protein lateral stalk subunit P1)
- ELOB (elongin B)
- SSR2 (signal sequence receptor subunit 2)
- SURF1 (SURF1 cytochrome c oxidase assembly factor)
- RPL8 (ribosomal protein L8)
- JTB (jumping translocation breakpoint)
- VKORC1 (vitamin K epoxide reductase complex subunit 1)
- CUTA (cutA divalent cation tolerance homolog)
- FAM174C (family with sequence similarity 174 member C)
- DPM3 (dolichyl-phosphate mannosyltransferase subunit 3, regulatory)
- ZDHHC12 (zDHHC palmitoyltransferase 12)
- DDOST (dolichyl-diphosphooligosaccharide--protein glycosyltransferase non-catalytic subunit)
- KRTCAP2 (keratinocyte associated protein 2)
- RPS5 (ribosomal protein S5)
- ATP5MC2 (ATP synthase membrane subunit c locus 2)
- EDF1 (endothelial differentiation related factor 1)
- POLR2G (RNA polymerase II subunit G)
- NDUFB7 (NADH:ubiquinone oxidoreductase subunit B7)
- DAD1 (defender against cell death 1)
- RPS28 (ribosomal protein S28)
- RPL10 (ribosomal protein L10)
- SCAMP2 (secretory carrier membrane protein 2)
- YIF1A (Yip1 interacting factor homolog A, membrane trafficking protein)
- PPP4C (protein phosphatase 4 catalytic subunit)
- LAMTOR2 (late endosomal/lysosomal adaptor, MAPK and MTOR activator 2)
- RPL18 (ribosomal protein L18)
- TMEM141 (transmembrane protein 141)
- HIGD2A (HIG1 hypoxia inducible domain family member 2A)
- COX6B1 (cytochrome c oxidase subunit 6B1)
- RPS15 (ribosomal protein S15)
- NDUFAF3 (NADH:ubiquinone oxidoreductase complex assembly factor 3)
- NDUFA13 (NADH:ubiquinone oxidoreductase subunit A13)
- PQBP1 (polyglutamine binding protein 1)
- CIAO2B (cytosolic iron-sulfur assembly component 2B)
- POLR2L (RNA polymerase II, I and III subunit L)
- RNF181 (ring finger protein 181)
- LAGE3 (L antigen family member 3)
- WDR83OS (WD repeat domain 83 opposite strand)
- TRAPPC6A (trafficking protein particle complex subunit 6A)
- IDH3G (isocitrate dehydrogenase (NAD(+)) 3 non-catalytic subunit gamma)
- AUP1 (AUP1 lipid droplet regulating VLDL assembly factor)
- RPS19 (ribosomal protein S19)
- ANAPC11 (anaphase promoting complex subunit 11)
- LSM7 (LSM7 homolog, U6 small nuclear RNA and mRNA degradation associated)
- MRPL55 (mitochondrial ribosomal protein L55)
- CDK2AP2 (cyclin dependent kinase 2 associated protein 2)
- TMEM147 (transmembrane protein 147)
- C19orf53 (chromosome 19 open reading frame 53)
- NDUFA11 (NADH:ubiquinone oxidoreductase subunit A11)
- SF3B5 (splicing factor 3b subunit 5)
- TEX264 (testis expressed 264, ER-phagy receptor)
- RPL29 (ribosomal protein L29)
- STRA13
- COX8A (cytochrome c oxidase subunit 8A)
- TMEM208 (transmembrane protein 208)
- NDUFB11 (NADH:ubiquinone oxidoreductase subunit B11)
- HSD17B10 (hydroxysteroid 17-beta dehydrogenase 10)
- RFXANK (regulatory factor X associated ankyrin containing protein)

Set: SSR4-CDG ORPHA:370927
